Organism: Rattus norvegicus
Source: Rat Genome Database disease ontology annotations
Evidence codes: ISO sequence orthology

Genes annotated directly (1):
- mt-Co1 (cytochrome c oxidase I, mitochondrial): ISO from CTD

Disease: autosomal-mitochondrial sensorineural deafness
A sensorineural hearing loss characterized by progressive, severe to profound deafness that has material basis in digenic inheritance of mutations in the mitochondrial gene MTRNR1 and an unidentified nuclear gene.
Identifier: DOID:0111752
Synonyms: Sensorineural Deafness, Autosomal-Mitochondrial Type
Parent terms: is a digenic disease; is a sensorineural hearing loss
